Organism: Rattus norvegicus
Source: Rat Genome Database disease ontology annotations
Evidence codes: ISO sequence orthology

Genes annotated directly (2):
- Kcnh8 (potassium voltage-gated channel subfamily H member 8): ISO from ClinVar PMID:25741868
- Scarb2 (scavenger receptor class B, member 2): ISO from OMIM; ISO from ClinVar PMID:16199547

Disease: progressive myoclonus epilepsy 4
A progressive myoclonus epilepsy characterized by progressive myoclonic epilepsy often associated with renal failure that has material basis in homozygous or compound heterozygous of mutation in the SCARB2 gene on chromosome 4q21.1.
Identifier: DOID:0111444
Synonyms: action myoclonus-renal failure syndrome; AMRF; EPM4; myoclonus nephropathy syndrome; myoclonus-nephropathy syndromes; progressive myoclonic epilepsy 4
Parent terms: is a autosomal recessive disease; is a kidney failure; is a progressive myoclonus epilepsy
